# asparagine-tRNA ligase activity

Organism: Rattus norvegicus
Source: Gene Ontology annotations
Aspect: molecular function
Evidence codes: IBA biological aspect of ancestor; IEA electronic annotation; ISO sequence orthology

Catalysis of the reaction: L-asparagine + ATP + tRNA(Asn) = AMP + Asn-tRNA(Asn) + diphosphate + 2 H+.

Genes annotated directly (2):
- Nars1 (asparaginyl-tRNA synthetase 1): enables, IEA; IBA; ISO
- Nars2 (asparaginyl-tRNA synthetase 2, mitochondrial): enables, IEA; IBA; ISO

Identifier: GO:0004816
Synonyms: asparaginyl-tRNA synthetase activity
Parent terms: is a aminoacyl-tRNA ligase activity
